Methanocaldococcus infernus ME: curated Gene Ontology annotations
Source: UniProt-GOA
Evidence codes: IDA direct assay

S-adenosyl-L-methionine binding (molecular function, GO:1904047)
- Metin_0452 (tRNA uridine(34) acetyltransferase): enables, IDA PMID:25151136

protein-lysine-acetyltransferase activity (molecular function, GO:0061733)
- Metin_0452: NOT enables, IDA PMID:25151136

tRNA uridine(34) acetyltransferase activity (molecular function, GO:0106261)
- Metin_0452: enables, IDA PMID:25151136

tRNA acetylation (biological process, GO:0051391)
- Metin_0452: involved in, IDA PMID:25151136

tRNA wobble uridine modification (biological process, GO:0002098)
- Metin_0452: involved in, IDA PMID:25151136
